HNF4G (hepatocyte nuclear factor 4 gamma)
Homo sapiens, ChEA3 tissue library, circulatory

Content: genes co-expressed with the factor in samples of this tissue

Co-expressed genes (300):
MISP, FAM241B, SYP, CEP72, SYT8, RP13-726E6.2, TMEM238, TUBB4A, SULT2B1, RPS6KA1, P2RX5, CHMP4C, SURF2, C10orf95, LMX1B, CRIP1, PLEKHG4B, FAAHP1, C2orf15, PARD6A, DDX27, GALNT14, BATF3, TUBA4A, CDHR1,
KCNAB2, IFNLR1, TRIM7, BUD23, BAIAP2L1, CDRT15P10, TEDC1, DNLZ, BRSK2, TRAF2, PRSS22, IQCC, TMEM40, H2AB2, RIMKLA, CTSV, MAPK8IP2, ELF3, TIMM17B, CTRL, H2AB3, ZBED2, COCH, PRR5-ARHGAP8, KIRREL2,
NEUROG2, WFDC2, DLX4, PHF21B, VSTM1, PDZD4, MANEAL, SFN, PDZK1IP1, EMG1, LSR, KRT8, LRRN4, HMGB2P1, NUDT1, NUP210, GJB3, CITED4, C1QL4, GRB7, CD70, SPINT2, TERT, INSM2, PROC,
CRYBG2, SLCO4A1, CDKN2D, MNX1, ARHGEF16, ZIC2, OR2B6, KREMEN2, S100A2, NBEAP3, MT1F, CAMSAP3, LARGE2, C1QL1, LBX1, IGFL1, ARHGAP45, HOXC13, RP4-583P15.14, DBNDD2, WHRN, FBXO2, ASPNAT, KISS1R, ZNF593,
TNNT1, CITED1, RHEX, NFS1, ZNF473, UGT2B7, COL26A1, MCIDAS, CSPG5, TP73, ARHGAP8, BRD9, LY6K, HOXD11, OTX1, ARRB2, RGS9BP, ERVK3-1, MLF1, WDR62, PQBP1, IRX2-DT, DMKN, RAP1GAP, GAD1,
ADGRB1, SFMBT1, KCTD14, RASGEF1C, USP43, HSD17B10, CATSPERZ, NOTUM, NSUN5, CLPSL2, RTN4R, RAB19, EVPL, RHOF, HES6, LIPC, C19orf33, SLC2A8, MACROD2, EPHA10, LRTM2, EEF1A2, RHEBL1, MAD2L2, LRRC61,
CCNO, HMSD, RIMS3, NCOR1P1, RIPK4, LITAF, MT1XP1, AFG3L1P, AP1M2, HKDC1, TLCD3B, POU5F1, MATN4, AC007325.4, MND1, RELB, LLGL2, PARD6G, CENPM, UCN2, LHX1, TINAG, NETO1, PAX2, CLDN1,
MT1E, MT1JP, KRT16, CTD-2124B8.2, SERPINA6, OVOL2, ZBED10P, MTG2, CTAGE8, CNFN, NMU, POP7, PRPF31, GPKOW, WWC1, TMEM52, BRIX1, RPA3, PKP3, KIAA0319, TOP1MT, DLX1, KCNN1, CDT1, CTU2,
CAPSL, CA10, PCP2, SLC48A1, MST1R, SACK1B, PCIF1, SPATA33, EBI3, TBC1D2, FBXL16, HUS1B, RBFA, RARRES2P6, KIF5C, PADI2, ACD, TSEN54, DUSP9, DNAJB6, CRB3, BEGAIN, MED10, RIPPLY2, KRT32,
E2F2, CYBA, FAM81A, PKMYT1, KIF2C, FAM169A, IL22RA1, ITPKA, KCNN4, NCBP2AS2, UBE2S, RRP1, PET117, ENTPD2, ANO9, SHISA8, PRKCZ, MYBL2, MAP7, ILKAP, NDUFS3, ADORA1, ENO1, RBM11, RECQL4,
GJB7, SYNGR3, HENMT1, NHERF1, GRIN2C, MT2A, CTNNBL1, KLHDC4, YDJC, CDC42BPG, TRIML1, KLRC3, BP-2171C21.4, CIR1P2, FAM43B, ANKRD18A, KLF14, HNF1B, PEX16, F12, KAAG1, APOBEC3B, TGM4, TNFAIP2, STRA13,
CYC1, TRAIP, HORMAD1, CABYR, KHDC1L, KRT18, XK, RP11-763B22.3, TUBB7P, GLTPD2, SEPTIN14P12, RP11-813P10.2, DNAAF3, NELFCD, PADI1, FAHD2B, DLL3, AUNIP, TMEM151A, SPDEF, EZR, TYMP, NRG2, RGS14, GPRIN1
